Egr2 (early growth response 2) (part 2 of 2)
Rattus norvegicus, UniBind robust binding sites

Method: ChIP-seq peaks with a well-placed motif match, within 1000 bases of a transcription start site

Genes with a site, most supported first, continued:
Golim4, Rapgef2, Fnip2, ENSRNOG00000051581, Sfrp2, Tmem131l, Fhdc1, Gatb, Dclk2, Hdgf, Smg5, Paqr6, Lamtor2, Ubqln4, ENSRNOG00000062128, Khdc4, Syt11, Dap3, Ash1l, Hcn3, Scamp3, Entrep3, Mtx1, Trim46, Dpm3,
Slc50a1, Zbtb7b, Ube2q1, Atp8b2, Ubap2l, Ltap1, Tpm3, Slc39a1, Crtc2, Gatad2b, Ints3, Snapin, ENSRNOG00000012393, S100a6, Loricrin, S100a10, Them4, Pogz, Pi4kb, Scnm1, Lysmd1, Mllt11, Cdc42se1, Anxa9, Cers2,
ENSRNOG00000052421, Ensa, Adamtsl4, Tars2, Aph1a, Ca14, Plekho1, Otud7b, Hist1h4m, Polr3gl, Rbm8a, Pias3, Nudt17, Chd1l, Prkab2, Sec22b, Notch2, ENSRNOG00000015222, Atp1a1, Nras, Dennd2c, Trim33, Dclre1b, Ap4b1, Rsbn1,
Lrig2, Slc16a1, Rhoc, Cttnbp2nl, Ddx20, Inka2, Cept1, Dram2, Lrif1, Kcna2, Kcna10, Rbm15, Gstm4, Gnai3, Atxn7l2, Sort1, Psrc1, Celsr2, Taf13, Clcc1, Stxbp3, Eeig2, Cdc14a, Rtca, Trmt13,
Sass6, Ptbp2, Rwdd3, Cnn3, Arhgap29, Prss12, LOC120101240, Camk2d, Larp7, Ap1ar, ENSRNOG00000052248, Papss1, Aimp1, Tbck, Ppa2, Tet2, ENSRNOG00000041792, Ppp3ca, Adh4, Metap1, Mir1956, Eif4e, Pkn2, Lmo4, Hs2st1,
Selenof, Ccn1, C2h1orf52, Syde2, Spata1, ENSRNOG00000015936, Dnajb4, Fubp1, Nexn, Rabggtb, Snord45c, Zranb2, Ubd, Gabbr1, Znrd1as1, Polr1h, Gnl1, Prr3, Mrps18b, Ppp1r10, Mir6328, ENSRNOG00000000816, Ppp1r18, Mdc1, Tubb5,
Flot1, Ier3, Ddr1, Vars2, AABR07044383.1, Rxrb, Slc39a7, Col11a2, Gpsm3, Pbx2, Agpat1, Rnf5, Egfl8, Prrt1, Ppt2, ENSRNOG00000052039, Nelfe, Skic2, ENSRNOG00000000418, Ehmt2, Ddx39b, Snord84, Hspa1l, ENSRNOG00000061483, Lsm2,
ENSRNOG00000058678, Abhd16a, Csnk2b, Gpank1, Prrc2a, Rgl2, Daxx, Phf1, Cuta, Zbtb9, Mapk14, Brpf3, Kctd20, Cdkn1a, Nudt3, Ilrun, Bltp3a, Anks1a, Tcp11, ENSRNOG00000059372, Ppard, Tead3, Pim1, Cmtr1, Zfand3,
Wdr4, Cstb, Rrp1, Gatd3a, Icoslg, Cfap410, Sumo3, Col6a1, Col6a2, S100b, Cabin1, Gucd1, Snrpd3, Zwint, Ipmk, Cisd1, Tfam, Ccdc6, Ank3, Rhobtb1, Rtkn2, ENSRNOG00000000639, Jmjd1c, Reep3, Herc4,
Hnrnph3, Gcc2, Ccdc138, Edar, ENSRNOG00000056298, Micu1, Slc29a3, Unc5b, Hk1, Kifbp, Gopc, ENSRNOG00000061091, Nus1, Cep85l, Tbc1d32, ENSRNOG00000046812, Hdac2, Lama4, ENSRNOG00000051272, Amd1, Cdk19, Zbtb24, Mical1, Cd164, Foxo3,
Snx3, Sec63, Mtres1, Cdc40, Wasf1, Lin28b, ENSRNOG00000050735, Zmynd19, Pnpla7, ENSRNOG00000029875, Nsmf, Nrarp, Ssna1, Anapc2, Grin1, Man1b1, Entpd2, ENSRNOG00000013895, Abca2, Traf2, Tmem250, Gpsm1, Entr1, Pmpca, Inpp5e,
Notch1, Dipk1b, LOC120102017, ENSRNOG00000054612, LOC134478804, AC111292.6, Stkld1, Surf4, Cacfd1, Vav2, Rxra, Col5a1, Olfm1, ENSRNOG00000057465, Ralgds, Slc27a4, Urm1, Odf2, Gle1, Sptan1, Dync2i2, Zer1, Tbc1d13, Lrrc8a, Dolk,
Sh3glb2, Ier5l, Asb6, Fubp3, Gpr107, Ciz1, Bbln, Ptges2, Eeig1, Cdk9, ENSRNOG00000047998, ENSRNOG00000049532, Rpl12, Slc2a8, Mvb12b, Mapkap1, Gapvd1, Hspa5, ENSRNOG00000059802, Psmd5, Cntrl, ENSRNOG00000058364, Rbm18, Mrrf, Zbtb6,
Zbtb26, Rabgap1, Nek6, Psmb7, Olfml2a, Wdr38, Golga1, Acvr2a, Orc4, Epc2, Rnd3, Arl6ip6, Nr4a2, ENSRNOG00000049377, Marchf7, Ly75, Ifih1, Gca, Cobll1, Cers6, Ppig, ENSRNOG00000060572, Hat1, Itga6, Sp3,
Gpr155, Atf2, Atp5mc3, ENSRNOG00000055150, ENSRNOG00000051523, Hnrnpa3, ENSRNOG00000058977, Nfe2l2, Agps, Ube2e3, Itprid2, Dnajc10, Itgav, Clp1, Cnot12, Ptprj, Madd, LOC120101973, Acp2, Ddb2, Lrp4, Arhgap1, Dgkz, ENSRNOG00000058345, Cry2,
Tp53i11, Cd82, C3h11orf96, Api5, Prr5l, Trim44, Caprin1, Cstf3, Qser1, Lgr4, Lpcat4, Katnbl1, Emc7, Aqr, ENSRNOG00000058999, Thbs1, Gpr176, Eif2ak4, Disp2, Vps18, Itpka, Jmjd7, ENSRNOG00000060187, Ttbk2, Ccndbp1,
Pdia3, Catsper2, ENSRNOG00000015277, Golm2, Eif3j, Spg11, B2m, Slc30a4, Sema6d, Myef2, Fbn1, ENSRNOG00000024256, Eid1, Secisbp2l, Gabpb1, Usp8, Sppl2a, Bcl2l11, Tmem87b, Fbln7, Ttl, Polr1b, Sirpa, Snrpb, Ptpra,
Ddrgk1, Dnaaf9, Atrn, Adissp, Ap5s1, Smox, Prnp, ENSRNOG00000021263, Pcna, Chgb, Kif16b, Rrbp1, Snx5, Mgme1, Polr3f, Dtd1, Crnkl1, Cfap61, Xrn2, Gzf1, Apmap, Acss1, Abhd12, ENSRNOG00000007514, ENSRNOG00000007520,
Bcl2l1, Dusp15, Tm9sf4, Plagl2, Pofut1, Mapre1, Snta1, Cbfa2t2, Necab3, Raly, Dynlrb1, Map1lc3a, Rnu6-524, Gss, Tgif2, Mtcl2, Src, ENSRNOG00000036802, Dhx35, Mafb, Srsf6, Mybl2, Fitm2, ENSRNOG00000058278, Ttpal,
Ywhab, Tomm34, Stk4, Pigt, Ube2c, Zfp335, Slc35c2, Zmynd8, Ncoa3, ENSRNOG00000057352, Arfgef2, Stau1, Znfx1, Snord12c, LOC120101999, Slc9a8, Ube2v1, Ptpn1, Pard6b, Mims2, Rbm38, Rab22a, Stx16, ENSRNOG00000047374, Lsm14b,
Psma7, Ss18l1, Hrh3, Osbpl2, Adrm1, Cables2, ENSRNOG00000010180, Nkain4, Arfgap1, Gmeb2, Zbtb46, ENSRNOG00000015122, Dnajc5, Tcea2, Insig1, Ube3c, Rheb, Agap3, Fastk, Slc4a2, Cdk5, Klhl7, Tomm7, Kmt2e, ENSRNOG00000047921,
ENSRNOG00000040214, Reln, Napepld, Armc10, Fbxl13, Ptpn12, Tmem60, Phtf2, ENSRNOG00000052731, ENSRNOG00000040108, Tmem243, Crot, Abcb1a, Rundc3b, ENSRNOG00000008513, Slc25a40, Gtpbp10, Cyp51, Akap9, Ankib1, Krit1, Gatad1, Rbm48, Pex1, Fam133b,
Dlx5, Mios, Samtor, Fam3c, Wasl, ENSRNOG00000039464, Zfp800, Arf5, Snd1, Tspan33, Smo, Ahcyl2, Klhdc10, Ssmem1, Tmem209, Copg2, Podxl, Cnot4, ENSRNOG00000046109, Kiaa1549, ENSRNOG00000013948, Fmc1, Hipk2, Braf, Mrps33,
Tpk1, Cul1, Pdia4, Zfp212, Zfp746, Zfp467, Repin1, Malsu1, Pals2, Spmip4, Cbx3, Hibadh, Jazf1, Tril, Chn2, Scrn1, Plekha8, Mturn, Znrf2, Nod1, Ggct, Gars1, Fkbp9, Snca, Mad2l1,
Gadd45a, Rpia, Krcc1, ENSRNOG00000057074, Rmnd5a, Rnf103, Kdm3a, Mrpl35, Ptcd3, Polr1a, St3gal5, Tmem150a, Retsat, Elmod3, Tgoln2, ENSRNOG00000042499, Pole4, Hk2, Dok1, Loxl3, Aup1, Htra2, Dguok, Nagk, Smyd5,
Cct7, Pradc1, Figla, Tgfa, C4h2orf42, Pcbp1, ENSRNOG00000059100, Mxd1, Gmcl1, Aplf, Isy1, Cnbp, Copg1, H1f10, ENSRNOG00000052860, Eefsec, Abtb1, Mcm2, Txnrd3, Zxdc, Klf15, Nup210, Tmem43, Chchd4, Xpc,
Lsm3, Slc41a3, Magi1, Kbtbd8, Suclg2, Tmf1, Uba3, Arl6ip5, Setmar, Bhlhe40, Thumpd3, Setd5, Mtmr14, Brpf1, Tada3, Arpc4, Vhl, Syn2, Mkrn2, Raf1, Mbd4, Ift122, Plxnd1, Marchf8, Zfp422,
Zfp637, Hnrnpf, Dcp1b, Fbxl14-ps1, ENSRNOG00000054613, Erc1, Tmem121b, Cecr2, Bcl2l13, Necap1, Clstn3, Lpcat3, Ptms, AC115420.4, Mlf2, Zfp384, Chd4, Scarna11, Ltbr, Ndufa9, Parp11, Tspan11, LOC102553980, Etv6, Lrp6,
ENSRNOG00000007115, Cdkn1b, Hebp1, AABR07062350.1, ENSRNOG00000045840, Rerg, Plekha5, Ldhb, Cmas, C2cd5, Etnk1, ENSRNOG00000009338, Bhlhe41, Ppfibp1, Mrps35, Lactb2, Arfgef1, Mybl1, Atp6v1h, Tcea1, Mrpl15, Xkr4, Sdcbp, Tox, Rab2a,
Clvs1, Asph, Dpy19l4, Virma, Pdp1, Runx1t1, Pip4p2, Tmem64, Ripk2, Pnisr, Coq3, Fbxl4, ENSRNOG00000006908, Pnrc1, Rngtt, Orc3, Rars2, Slc35a1, Mob3b, Dnaja1, Mir207, Dnai1, Fam219a, ENSRNOG00000059653, Dnajb5,
Atosb, Ccdc107, LOC148005763, Arhgef39, Fam221b, Gne, Rnf38, ENSRNOG00000053369, Zbtb5, Tstd2, Ncbp1, Anp32b, Slc44a1, Abitram, Elp1, Tmem245, Epb41l4b, Ecpas, Ptbp3, ENSRNOG00000049085, ENSRNOG00000017047, Snx30, Alad, C5h9orf43, ENSRNOG00000055277,
Tmem268, Megf9, Tle1, Frmd3, Kdm4c, Mpdz, Psip1, Rraga, Haus6, Hacd4, ENSRNOG00000006335, ENSRNOG00000051484, Cdkn2b, Dmrta1, Ift74, Mysm1, Jun, Kank4, Dock7, Raver2, Leprot, ENSRNOG00000062308, Dnai4, Mier1, Slc35d1,
Plpp3, Usp24, Pars2, Ttc4, Ssbp3, Lrrc42, Ift25, Yipf1, Cpt2, Coa7, Cc2d1b, AABR07049554.2, Nrdc, Osbpl9, Eps15, ENSRNOG00000035079, Foxd2, ENSRNOG00000051636, Atpaf1, Mknk1, Pomgnt1, Pik3r3, Mast2, Akr1a1, Zswim5,
Ptch2, Plk3, Kif2c, LOC120103378, Tmem53, Armh1, ENSRNOG00000041600, St3gal3, Kdm4a, Cdc20, ENSRNOG00000062258, Slc2a1, C5h1orf50, P3h1, Cldn19, Ybx1, ENSRNOG00000054301, Foxo6, ENSRNOG00000009906, Rlf, Mfsd2a, Ppie, Pabpc4, Akirin1, Pou3f1,
Snip1, Dnali1, Meaf6, Stk40, Eva1b, Thrap3, Map7d1, Adprs, Ago1, Psmb2, Ncdn, Kiaa0319l, Zmym4, Zmym6, Tmem35b, Zscan20, Rnf19b, S100pbp, Yars1, Zbtb8os, Rbbp4, Bsdc1, Khdrbs1, Sdc3, Srsf4,
Ythdf2, Eya3, Ppp1r8, Map3k6, Tmem222, Slc9a1, ENSRNOG00000047983, Gpatch3, Pigv, Arid1a, Hmgn2, Dhdds, Pdik1l, Stmn1, ENSRNOG00000045542, Ldlrap1, Maco1, Tmem50a, Syf2, Clic4, Srrm1, Ncmap, Srsf10, Fuca1, Hmgcl,
Gale, Lypla2, Eloa, Hnrnpr, Cdc42, Hspg2, Alpl, Hp1bp3, Pink1, ENSRNOG00000049609, Capzb, ENSRNOG00000054390, Sdhb, Atp13a2, Crocc, Szrd1, Zbtb17, ENSRNOG00000060917, Casp9, Fhad1, Prdm2, Plod1, 2510039O18Rikl, Mthfr, Ubiad1,
Srm, Tardbp, Ctnnbip1, Clstn1, ENSRNOG00000054768, Gpr157, Eno1, Rere, Errfi1, Park7, Per3, Vamp3, Camta1, Phf13, Klhl21, Tas1r1, Nol9, Plekhg5, Hes2, Acot7, Wrap73, Pank4, Ski, Faap20, Tmem52,
Nadk, Slc35e2b, Cdk11b, ENSRNOG00000042062, ENSRNOG00000042211, Dvl1, C1qtnf12, C5h1orf159, Agrn, Crim1, Fez2, Strn, Cdc42ep3, Ttc39d, Srsf7, Sos1, ENSRNOG00000033125, Pkdcc, Zfp36l2, Ppm1b, Prepl, ENSRNOG00000060905, Srbd1, Epas1, ENSRNOG00000015415,
Ttc7a, Kcnk12, Msh6, Mtm1, Birc6, Ppp1cb, Ypel5, Lbh, Lclat1, Ehd3, ENSRNOG00000052357, Babam2, Rbks, Mrpl33, Nrbp1, ENSRNOG00000006326, Slc5a6, Abhd1, Agbl5, Dpysl5, Selenoi, Hadha, Rab10, Dnmt3a, Efr3b,
Adcy3, Ptrhd1, Cenpo, Atad2b, Klhl29, Hs1bp3, Pum2, Matn3, Ttc32, Gen1, Smc6, Mycn, Nbas, Lratd1, Trib2, Rock2, Pdia6, Nol10, Odc1, Hpcal1, Cpsf3, Itgb1bp1, Adam17, Taf1b, ENSRNOG00000057498,
Mboat2, Kidins220, Id2, ENSRNOG00000052618, Rnf144a, Adi1, Pxdn, Sntg2, Lamb1, Cbll1, Hbp1, Nampt, Atxn7l1, Snx13, Crppa, ENSRNOG00000004282, ENSRNOG00000047769, Ifrd1, Zfp277, Pnpla8, Nrcam, Nova1, Prkd1, Ap4s1, Strn3,
Hectd1, ENSRNOG00000060445, ENSRNOG00000061201, Cfl2, Psma6, Nfkbia, Mipol1, Prps1l3, Sec23a, Mia2, Dorip1, Fkbp3, Klhdc1, Map4k5, Atl1, Sav1, Nin, Pygl, Frmd6, Actr10, Arid4a, L3hypdh, Jkamp, Dhrs7, Trmt5,
Slc38a6, Hif1a, Zbtb25, Zbtb1, Plekhg3, Sptb, Churc1, Pals1, Zfp36l1, Actn1, Exd2, Susd6, Srsf5, Ttc9, Zfyve1, Riox1, Ptgr2, Aldh6a1, Lin52, Syndig1l, Npc2, Isca2, Dlst, Tmed10, Fos,
ENSRNOG00000008224, Flvcr2, Erg28, Tgfb3, Gpatch2l, Cipc, ENSRNOG00000054202, Gtf2a1, Zc3h14, ENSRNOG00000060126, Foxn3, Psmc1, Rps6ka5, Atxn3, Itpk1, Lyset, Moap1, Prima1, Clmn, Syne3, Gskip, ENSRNOG00000051719, Cyp46a1, Yy1, Begain,
Ppp2r5c, Dync1h1, Zfp839, Ankrd9, Cdc42bpb, Mark3, Klc1, Zfyve21, Tmem179, Siva1, Zbtb42, Cdca4, Btbd6, Brf1, Tex22, Crip2, Crip1, Tmem121, Esyt2, Ncapg2, Ptprn2, Itgb8, Pros1, Timeless, Pan2,
Ankrd52, Smarcc2, ENSRNOG00000054140, Erbb3, Rab5b, Tmem198b, Dnajc14, Ormdl2, Sarnp, Cd63, Sirt6, Tle2, Celf5, Nfic, Fzr1, Hmg20b, Cactin, Pip5k1c, Tjp3, Eef2, Pias4, Map2k2, Thop1, Oaz1, ENSRNOG00000019247,
Sf3a2, Dot1l, Ap3d1, Mob3a, Izumo4, Mknk2, Csnk1g2, Klf16, Tcf3, Mbd3, Mex3d, Plk5, Pcsk4, Reep6, Gamt, ENSRNOG00000016193, ENSRNOG00000015999, Midn, Atp5f1d, Cbarp, Stk11, Arid3a, ENSRNOG00000047196, ENSRNOG00000062289, Ptbp1,
Palm, Fstl3, Hcn2, Cdc34, C2cd4c, Brd4, Wiz, ENSRNOG00000056811, Cyp4f5, ENSRNOG00000062306, Cyp4f4, Adamts10, Rab11b, ENSRNOG00000051635, Timp3, Prdm4, Nuak1, Ric8b, Washc4, Nopchap1, Nfyb, Hcfc2, Nt5dc3, Gnptab, Chpt1,
Arl1, Rps12l4, Bltp3b, ENSRNOG00000008289, Tmpo, LOC120094015, Nedd1, Cdk17, Metap2, Nr2c1, Ndufa12, Socs2, Eea1, Btg1, Atp2b1, Poc1b, Dusp6, Alx1, Ccdc59, Mettl25, Ppp1r12a, Csrp2, Zdhhc17, Osbpl8, Phlda1,
Kcnmb4, Frs2, Cpsf6, Slc35e3, Dyrk2, Cand1, Msrb3, Wif1, C7h12orf56, Srgap1, Rxylt1, Hmga2, Usp15, ENSRNOG00000045681, ENSRNOG00000035642, Lrig3, Atp23, Tsfm, Agap2, Lrp1, Stat6, Nab2, Laptm4b, Matn2, ENSRNOG00000046924,
ENSRNOG00000011369, Stk3, Rnf19a, Pabpc1, Ywhaz, Zfp706, Azin1, Atp6v1c1, Emc2, ENSRNOG00000004387, Deptor, Zhx2, Tbc1d31, Ntaq1, Atad2, Tmem65, Rnf139, ENSRNOG00000009364, Sqle, Trib1, Myc, Adcy8, Ndrg1, Zfat, Arc,
Them6, Ly6e, Zfp41, Gli4, Top1mt, Rhpn1, Mafa, Puf60, Plec, Grina, ENSRNOG00000058737, Scx, Dgat1, Vps28, Tmem276, Ppp1r16a, Lrrc14, Recql4, ENSRNOG00000045765, Arhgap39, Zfp251, Rbfox2, Myh9, ENSRNOG00000006226, Tst,
Triobp, Gcat, Micall1, Sox10, Tmem184b, Josd1, Sun2, Nptxr, Cbx6, Rpl3, Snord43, ENSRNOG00000059190, Syngr1, Tab1, Mief1, Mrtfa, ENSRNOG00000019070, Xpnpep3, ENSRNOG00000041449, Zc3h7b, Tef, ENSRNOG00000024177, Tob2, Srebf2, Cenpm,
ENSRNOG00000061335, ENSRNOG00000008461, Poldip3, Rnu12, Cyb5r3, Ttll1, ENSRNOG00000021671, Kiaa0930, Ppara, Cdpf1, Trmu, Cerk, Tbc1d22a, ENSRNOG00000037087, Tafa5, Brd1, Trabd, Ncaph2, Lmf2, Arsa, Abcd2, Slc2a13, Lrrk2, Yaf2, Prickle1,
Twf1, ENSRNOG00000058206, Arid2, Scaf11, Slc38a2, Rapgef3, Slc48a1, Col2a1, Zfp641, Adcy6, Cacnb3, Arf3, Kmt2d, Dhh, Lmbr1l, Tuba1a, ENSRNOG00000060728, C1ql4, Tmbim6, Aqp5, Smarcd1, Cers5, Dip2b, Csrnp2, Tfcp2,
Dazap2, Tamalin, ENSRNOG00000060019, AC119007.5, Krt8, Rarg, Aaas, Sp1, Pcbp2, Tarbp2, Atf7, Hoxc8, Cbx5, Pdgfd, Yap1, Ccdc82, Jrkl, Mtmr2, Sesn3, ENSRNOG00000052076, Fut4, Vstm5, Med17, Cep295, Chordc1,
Pin1, Dnmt1, Icam1, Fdx2, Ilf3, Qtrt1, ENSRNOG00000051506, Carm1, Smarca4, Kank2, Odad3, Prkcsh, Zfp653, Elof1, Pigy, Matcap2, Rp9, Bbs9, ENSRNOG00000056108, Herpud2, Septin7, Eepd1, Snx19, Ets1, St3gal4,
ENSRNOG00000009993, ENSRNOG00000053126, Cdon, Hepacam, Msantd2, Nrgn, Scn3b, Arhgef12, Nectin1, ENSRNOG00000060536, Usp2, C2cd2l, Vps11, Trappc4, Rps25, Cenatac, Ddx6, Phldb1, Arcn1, Ube4a, Fxyd6, Rnf214, Pcsk7, Sidt2, Zpr1,
Bud13, Rbm7, C8h11orf71, Zbtb16, Usp28, Tmprss5, Drd2, ENSRNOG00000010402, Cryab, Sik2, Ddx10, Cul5, Gldn, Dnaja4, Skic8, Ireb2, Psma4, Ube2q2, Etfa, Rcn2, ENSRNOG00000060961, Snx33, Snupn, Ptpn9, Man2c1,
Scamp5, LOC148004154, Ulk3, Csk, Edc3, Clk3, Arid3b, Sema7a, Cd276, Nptn, Bbs4, Arih1, Senp8, Myo9a, ENSRNOG00000058023, ENSRNOG00000048851, Fem1b, Map2k5, C8h15orf61, Iqch, Aagab, Smad3, Zwilch, Rpl4, Snapc5,
Dis3l, Rab11a, LOC120094514, Ints14, Hacd3, Dpp8, Parp16, Pdcd7, Mtfmt, Spg21, Ankdd1a, Oaz2, Usp3, ENSRNOG00000061552, Rab8b, Rps27l, Lactb, Bnip2, Gtf2a2, Rnf111, Sltm, AABR07070609.1, Mindy2, Adam10, Polr2m,
Tcf12, Nedd4, Mapk6, Leo1, Lrrc1, Gclc, Gsta4, Ooep, Eef1a1, Senp6, Mei4, Irak1bp1, Hmgn3, Ube3d, Dop1a, Me1, Mrap2, Snx14, Ctsh, Morf4l1, Tbc1d2b, Dipk2a, Chst2, Trpc1, Atr,
Xrn1, Rnf7, Pik3cb, Mras, Nck1, Stag1, Msl2, Ppp2r3a, Ephb1, Cep63, Anapc13, Amotl2, Cdv3, ENSRNOG00000052395, Twf2, Rpl29, Acy1, Pcbp4, Gpr62, Parp3, Rrp9, Rbm15b, Manf, C8h3orf18, Tmem115,
Rassf1, Hyal2, Hyal1, Ifrd2, Mon1a, Inka1, ENSRNOG00000056014, Rnf123, Apeh, Bsn, Tcta, Gpx1, Usp4, Ccdc71, Qrich1, Dalrd3, Slc25a20, LOC120094456, Nckipsd, Trex1, Smarcc1, Cspg5, Scap, Setd2, Nradd,
LOC120094432, Dclk3, Clasp2, Cmtm6, Gpd1l, Stt3b, Tgfbr2, Cmc1, ENSRNOG00000029910, Itga9, Plcd1, Myd88, Acaa1a, Acvr2b, ENSRNOG00000061710, Ano10, Abhd5, LOC102552874, Zfp105, Limd1, Trip10, Brcc3, Khsrp, Alkbh7, Dus3l,
Lonp1, Rps27l3, ENSRNOG00000050646, Mir7b, ENSRNOG00000045999, Sh3gl1, ENSRNOG00000046316, Med20, Bysl, C9h6orf132, Cimip3, Ubr2, ENSRNOG00000022566, Tbcc, Pex6, Mea1, Klhdc3, Srf, Gtpbp2, Vegfa, Mrpl14, Hsp90ab1, Slc35b2, Enpp4, ENSRNOG00000054665,
ENSRNOG00000046426, Cd2ap, Tfap2b, Smap1, Phf3, Dst, Zfp451, Rab23, Fam168b, Hs6st1, Kansl3, Cnnm4, Cnnm3, ENSRNOG00000023995, Sema4c, ENSRNOG00000051277, Actr1b, ENSRNOG00000018102, Unc50, Mgat4a, Txndc9, Rev1, Tbc1d8, Cnot11, Rnf149,
Map4k4, Il1r1, ENSRNOG00000016444, Tex30, Gulp1, Wdr75, Nemp2, Nab1, Gls, Myo1b, Nabp1, Tmeff2, Slc39a10, Gtf3c3, Pgap1, Coq10b, ENSRNOG00000057866, Hspd1, Kctd18, Sgo2, Bzw1, Orc2, Casp8, Stradb, Trak2,
Als2, Fzd7, Wdr12, ENSRNOG00000051812, Pard3b, Nrp2, Creb1, Mettl21a, Ccnyl1, ENSRNOG00000058926, Fzd5, Unc80, Acadl, ENSRNOG00000061528, Smarcal1, Tns1, Rufy4, Arpc2, Aamp, Pnkd, Tmbim1, Ctdsp1, Cnot9, Bcs1l, Zfp142,
Wnt6, Nhej1, Dnajb2, Dnpep, Chpf, Tmem198, Epha4, Wdfy1, Cul3, Dock10, ENSRNOG00000053377, Irs1, A630001G21Rikl, Cab39, Ptma, Gigyf2, Dgkd, Lrrfip1, Ilkap, Asb1, Hdac4, Gpc1, Mterf4, Septin2, Hdlbp,
Farp2, Thap4, Atg4b, D2hgdh, Nudt12, Fbxl17, Macir, Vapa, Ndufv2, Rab12, Zbtb14, ENSRNOG00000015733, Myl12a, Smchd1, Timp1, Uba1, Fundc1, Ddx3x, Usp9x, Med14, Mid1ip1, ENSRNOG00000058059, Ftsj1, Slc35a2, Otud5,
Usp27x, ENSRNOG00000036567, Ubqln2, Mageh1, Fam120c, Tspyl2, Syap1, Rbbp7, Pdha1, Rps6ka3, Eif1ax, Yy2, Tbl1x, Sts, Ptges3l1, Dmd, Arx, Pola1, Klhl15, Apoo, Cxhxorf58, Maged1, ENSRNOG00000022607, Eda2r, Ar,
ENSRNOG00000050331, Pja1, ENSRNOG00000061946, Snx12, ENSRNOG00000051130, Nhsl2, Rtl5, ENSRNOG00000057427, Phka1, ENSRNOG00000021552, Zdhhc15, Atp7a, Cenpi, ENSRNOG00000037711, Zmat1, Arxes2, Fam199x, Tbc1d8b, Ammecr1, Akap17b, Slc25a5, Steep1, Nkap, ENSRNOG00000055153, Stag2,
Ocrl, Utp14a, Gpc4, Fmr1, Dkc1, Slc10a3, Plxna3, Fam50a, Rpl10, ENSRNOG00000059675, Irak1, Bcap31, Abcd1, Slc6a8
